PMC4587865-13148 2015 138 MOESM3 ESM.xlsx-COMMON DOWN Final List-Gene Symbol
Homo sapiens, Enrichr library Rummagene signatures

Study: PMC4587865
Set type: gene sets mined from supplementary tables of open-access papers
Resource: https://rummagene.com/

Labelled down (188):
IVD, NCAM2, CENPW, CLCC1, BIRC5, DEPDC1, NDC80, RAVER2, UACA, RBL1, NRTN, NUP160, EIF2AK4, TBL1X, SGO2, CDCA3, NEK2, ADK, ACOX2, MCM5, BCL2, TROAP, ZNF703, PLK4, H4C6,
SPDL1, ATRNL1, TPX2, H4C8, MKI67, SPAG5, HPS3, RAB27A, CTDSPL2, GRK3, CENPE, METTL15P1, TTK, SLC25A23, H4C4, H4C2, CD47, BUB1, DDX46, NAA16, KIF20B, GRAMD1C, PDIK1L, CENPB, ALDH7A1,
KIF4A, TDP1, SRSF3, PDK3, SHANK2, DLGAP5, MSH6, AURKB, TBL1Y, MRPS26, USP13, TRIM28, GART, CEP128, PDSS1, FANCI, METTL15, KIF2C, CENPF, BDH1, HDGFL3, ASPM, ZNF22, MLLT10, KIF20A,
CIT, FECH, H4C1, CCDC167, FZD2, UTP20, MYBL1, SIKE1, H4C3, CCND1, CDKAL1, ARHGAP19, ARHGAP11A, SEPHS1, G2E3, FBXO11, KIF4B, H4C16, NCAPD2, RBBP9, SNRPD1, POLR3B, SLC37A4, PPM1E, MRPL19,
RRM2, CRLS1, RCHY1, COX16, SPC24, ZMYM3, SIX1, CCNA2, SMURF2, BRIP1, NOP16, GINS1, ZNRF1, BORA, INTS2, KIF14, IMMP1L, MPHOSPH9, PARPBP, MMP16, ESPL1, AURKA, NUF2, NSD2, DNAH14,
TOP2A, RBM12, POC1A, TRA2B, SPC25, GRSF1, KIF23, H4C5, MAGOHB, SIPA1L1, PNN, MRGBP, CCNB1, PLK1, UBE2K, PIF1, H4C11, TCHP, LSM6, IRS1, ZNF280D, EHMT2, DCAF7, ALMS1, H4C15,
HPF1, KIF15, POLA1, PLCH1, CCNB2, RACGAP1, PRC1, H4C13, RRP15, ZHX2, CAP2, MMAB, HNRNPA2B1, BUB1B, CCNF, DBF4, H4C14, SMC4, NCAPH, GTSE1, PSRC1, TMEM106C, SART3, FAR1, VIRMA,
GALNT6, LONRF2, ST8SIA4, H4C12, U2SURP, NR2C1, H4C9, ATL2, WARS2, KIF18B, ZNF639, NSUN7, FBP1
